Set: PMC6547541-13059 2019 1713 MOESM2 ESM.xlsx-Eig UP-Unnamed 31
Species: Homo sapiens
Database: Enrichr library Rummagene signatures
Study: PMC6547541
Set type: gene sets mined from supplementary tables of open-access papers
Resource: https://rummagene.com/

Labelled up (32):
- HLA-DRB1 (major histocompatibility complex, class II, DR beta 1)
- HLA-DRB3 (major histocompatibility complex, class II, DR beta 3)
- HLA-DRB4 (major histocompatibility complex, class II, DR beta 4)
- HLA-DRB5 (major histocompatibility complex, class II, DR beta 5)
- LGALS9 (galectin 9)
- LGALS9B (galectin 9B)
- LGALS9C (galectin 9C)
- PF4 (platelet factor 4)
- PF4V1 (platelet factor 4 variant 1)
- PPP1R14B (protein phosphatase 1 regulatory inhibitor subunit 14B)
- PSD (pleckstrin and Sec7 domain containing)
- PTPRN (protein tyrosine phosphatase receptor type N)
- PYCARD (PYD and CARD domain containing)
- RALY (RALY heterogeneous nuclear ribonucleoprotein)
- RCC2 (regulator of chromosome condensation 2)
- RGS3 (regulator of G protein signaling 3)
- RRAS (RAS related)
- SCNN1A (sodium channel epithelial 1 subunit alpha)
- SFRP5 (secreted frizzled related protein 5)
- SIGIRR (single Ig and TIR domain containing)
- SPNS2 (SPNS lysolipid transporter 2, sphingosine-1-phosphate)
- SRF (serum response factor)
- SYP (synaptophysin)
- SYT7 (synaptotagmin 7)
- TESC (tescalcin)
- TRIM6 (tripartite motif containing 6)
- TXN (thioredoxin)
- UNC13A (unc-13 homolog A)
- VWC2L (von Willebrand factor C domain containing 2 like)
- WDR72 (WD repeat domain 72)
- WFS1 (wolframin ER transmembrane glycoprotein)
- ZBTB42 (zinc finger and BTB domain containing 42)
